increased muscle fatigability
Mus musculus, Mouse Genome Informatics, Mammalian Phenotype annotations of single-gene genotypes

increased muscle exhaustion or increased susceptibility to muscle exhaustion

Identifier: MP:0003646
Synonyms: decreased resistance to muscle fatigue; increased muscle fatiguability; increased muscle fatigue; increased susceptibility to muscle fatigue; reduced resistance to muscle fatigue
Parent terms: is a abnormal muscle physiology

Genes whose perturbation gives this phenotype (16):
- Abcc9 (ATP-binding cassette, sub-family C member 9): Abcc9<em2Nich>/Abcc9<em2Nich> PMID:31575858
- Ano5 (anoctamin 5): Ano5<tm1Lrk>/Ano5<tm1Lrk> PMID:26911675
- Atp2a1 (ATPase, Ca++ transporting, cardiac muscle, fast twitch 1): Atp2a1<tm1Dhm>/Atp2a1<tm1Dhm> PMID:12556521
- Comp (cartilage oligomeric matrix protein): Comp<tm1Mbri>/Comp<tm1Mbri> PMID:19808781
- Dmd (dystrophin, muscular dystrophy): Dmd<mdx-5Cv>/Y PMID:21893021
- Eif4h (eukaryotic translation initiation factor 4H): Eif4h<Gt(Ex279)Byg>/Eif4h<Gt(Ex279)Byg> PMID:22234171
- Kcnj11 (potassium inwardly rectifying channel, subfamily J, member 11): Kcnj11<tm1Sse>/Kcnj11<tm1Sse> PMID:17510189
- Mb (myoglobin): Mb<tm1Wlm>/Mb<tm1Wlm> PMID:11600411
- Mecp2 (methyl CpG binding protein 2): Mecp2<tm1Nlnd>/Y PMID:30402709; Mecp2<tm1.1Bird>/Y PMID:30402709
- Mtmr14 (myotubularin related protein 14): Mtmr14<tm1Ckq>/Mtmr14<tm1Ckq> PMID:19465920
- Musk (muscle, skeletal, receptor tyrosine kinase): Musk<tm1.2Ics>/Musk<tm1.2Ics> PMID:25810523
- Nos1 (nitric oxide synthase 1, neuronal): Nos1<tm1Plh>/Nos1<tm1Plh> PMID:18852886
- Ppargc1a (peroxisome proliferative activated receptor, gamma, coactivator 1 alpha): Ppargc1a<tm1Dpk>/Ppargc1a<tm1Dpk> PMID:15760270
- Scn4a (sodium channel, voltage-gated, type IV, alpha): Scn4a<tm1Ljh>/Scn4a<+> PMID:18317596; Scn4a<tm1.1Ljh>/Scn4a<+> PMID:18317596; Scn4a<m1Aaa>/Scn4a<+> PMID:25348630
- Slc2a4 (solute carrier family 2 (facilitated glucose transporter), member 4): Slc2a4<tm1Mch>/Slc2a4<tm1Mch> PMID:11788366
- Synm (synemin, intermediate filament protein): Synm<tm1.1(KOMP)Vlcg>/Synm<tm1.1(KOMP)Vlcg> PMID:25567810
